# Peptide chain elongation

Organism: Homo sapiens
Source: Harmonizome dataset Reactome Pathways
Set type: pathway
Association: protein-pathway associations from curated pathways
Measurement: association by literature curation

Genes (84):
- EEF1A1 (eukaryotic translation elongation factor 1 alpha 1)
- EEF2 (eukaryotic translation elongation factor 2)
- FAU (FAU ubiquitin like and ribosomal protein S30 fusion)
- RPL10 (ribosomal protein L10)
- RPL10A (ribosomal protein L10a)
- RPL11 (ribosomal protein L11)
- RPL12 (ribosomal protein L12)
- RPL13 (ribosomal protein L13)
- RPL13A (ribosomal protein L13a)
- RPL14 (ribosomal protein L14)
- RPL15 (ribosomal protein L15)
- RPL17 (ribosomal protein L17)
- RPL18 (ribosomal protein L18)
- RPL18A (ribosomal protein L18a)
- RPL19 (ribosomal protein L19)
- RPL21 (ribosomal protein L21)
- RPL22 (ribosomal protein L22)
- RPL23 (ribosomal protein L23)
- RPL23A (ribosomal protein L23a)
- RPL24 (ribosomal protein L24)
- RPL26 (ribosomal protein L26)
- RPL26L1 (ribosomal protein L26 like 1)
- RPL27 (ribosomal protein L27)
- RPL27A (ribosomal protein L27a)
- RPL28 (ribosomal protein L28)
- RPL29 (ribosomal protein L29)
- RPL3 (ribosomal protein L3)
- RPL30 (ribosomal protein L30)
- RPL31 (ribosomal protein L31)
- RPL32 (ribosomal protein L32)
- RPL34 (ribosomal protein L34)
- RPL35 (ribosomal protein L35)
- RPL35A (ribosomal protein L35a)
- RPL36 (ribosomal protein L36)
- RPL36A (ribosomal protein L36a)
- RPL37 (ribosomal protein L37)
- RPL37A (ribosomal protein L37a)
- RPL38 (ribosomal protein L38)
- RPL39 (ribosomal protein L39)
- RPL3L (ribosomal protein L3 like)
- RPL4 (ribosomal protein L4)
- RPL41 (ribosomal protein L41)
- RPL5 (ribosomal protein L5)
- RPL6 (ribosomal protein L6)
- RPL7 (ribosomal protein L7)
- RPL7A (ribosomal protein L7a)
- RPL8 (ribosomal protein L8)
- RPL9 (ribosomal protein L9)
- RPLP0 (ribosomal protein lateral stalk subunit P0)
- RPLP1 (ribosomal protein lateral stalk subunit P1)
- RPLP2 (ribosomal protein lateral stalk subunit P2)
- RPS10 (ribosomal protein S10)
- RPS11 (ribosomal protein S11)
- RPS12 (ribosomal protein S12)
- RPS13 (ribosomal protein S13)
- RPS14 (ribosomal protein S14)
- RPS15 (ribosomal protein S15)
- RPS15A (ribosomal protein S15a)
- RPS16 (ribosomal protein S16)
- RPS17 (ribosomal protein S17)
- RPS18 (ribosomal protein S18)
- RPS19 (ribosomal protein S19)
- RPS2 (ribosomal protein S2)
- RPS20 (ribosomal protein S20)
- RPS21 (ribosomal protein S21)
- RPS23 (ribosomal protein S23)
- RPS24 (ribosomal protein S24)
- RPS25 (ribosomal protein S25)
- RPS26 (ribosomal protein S26)
- RPS27 (ribosomal protein S27)
- RPS27A (ribosomal protein S27a)
- RPS28 (ribosomal protein S28)
- RPS29 (ribosomal protein S29)
- RPS3 (ribosomal protein S3)
- RPS3A (ribosomal protein S3A)
- RPS4X (ribosomal protein S4 X-linked)
- RPS4Y1 (ribosomal protein S4 Y-linked 1)
- RPS5 (ribosomal protein S5)
- RPS6 (ribosomal protein S6)
- RPS7 (ribosomal protein S7)
- RPS8 (ribosomal protein S8)
- RPS9 (ribosomal protein S9)
- RPSA (ribosomal protein SA)
- UBA52 (ubiquitin A-52 residue ribosomal protein fusion product 1)

Link: http://www.reactome.org/PathwayBrowser/#/R-HSA-156902
